Transcription factor: Kr (Kruppel)
Species: Drosophila melanogaster
Database: TransmiR v3, ChIP-seq

Level 1: binding at a predicted promoter (14):
dme-mir-iab-4, dme-mir-10404, dme-mir-2281, dme-mir-965, dme-mir-9385, dme-mir-276a, dme-mir-4978, dme-mir-1010, dme-mir-4949, dme-mir-4944, dme-mir-iab-8, dme-mir-7, dme-mir-2496, dme-mir-993
